ZNF324 (zinc finger protein 324)
Homo sapiens, ChEA3 tissue library, urinary

Content: genes co-expressed with the factor in samples of this tissue

Co-expressed genes (300):
XRCC3 AARS2 DIDO1 GCN1 GTPBP3 KIF7 TIGD5 SBF1 DPF1 IGHMBP2 DHX34 DHX37 URB2 SPRN WRAP73 TRIM11 DHX30 ZNF282 MYBBP1A LRP3 TRIM28 ZNF646 FOXK1 NOC2L NLE1
MBD3 KMT2B PPP2R3B POLD1 ZNF512B E2F1 P2RY11 CAPN15 ISL2 APC2 HCFC1 TAS1R3 ZNF749 SOCS7 CCDC142 DUS3L ZNF786 ZNF543 POLG NTN3 MNX1 ZFP64 ZC3H4 CC2D1A TONSL
ZNF687 ZNF74 ZBED4 ESPL1 CEP72 TYSND1 MAP3K10 POLE ADAM11 RECQL4 FASN TBL3 CAD KDM5C BRF1 TICRR DOT1L GEMIN4 TMEM201 RPTOR PFAS FBXL19 SMG9 MAPK8IP2 KCTD15
E2F2 HIC2 TEDC1 HASPIN SCRIB TRIM27 ZNF142 RBM15 POLR1A CBX6 LRWD1 AMH CDAN1 LETM1 TP73 POLR3E GNL3L ZNF526 AXIN1 ADNP2 PTCD1 TEX22 ILF3 GATAD2A MAP1S
ZNF536 TRMT2A KRI1 PPRC1 C1orf159 POMK SMIM45 RP11-424C20.2 PRR12 PRRC2A DUS1L SCAF1 LRRC14 LRRC47 KIF26A ZNF8-ERVK3-1 TCAF1P1 STRN4 GTF3C1 DNAAF5 TOP3B KBTBD6 FKRP CASKIN1 ZNF45
TSEN54 FLAD1 NPTX1 HES4 NOP9 LMTK2 WDR62 AGAP3 FASTK TASOR2 TNPO2 RNF169 FOXO3B MYO19 RRP7A INCENP MED26 ADAT3 EDC4 KLHL11 TRRAP SLC25A19 TNRC18 YY1 NBPF25P
PANK4 GMPPB RBM14 WIZ UBE2O ENTR1 NUDT19 THOP1 STK35 FOXB1 TCOF1 ZNF317 QRICH2 MCM7 PRR7 INSM1 TELO2 RBM15B MTG2 RP11-552F3.12 DRD4 ATP13A2 TTLL12 TOP3A CHTF18
FBXO41 UHRF1 FANCA GJC2 RTEL1 ATAD3B SPEN CCDC85C RP11-578F21.10 TIMM50 LINC02693 TRMU UNKL RP11-315D16.2 CCNF PUSL1 PELP1 TARBP1 CTU1 EPHA8 PHRF1 PKD1P6 CHERP GPSM1 SLC7A1
HRK GNG13 FSCN1P1 ZNF574 NACC1 JPH1 TLX3 ZNF584 SENP3-EIF4A1 NOP2 B3GALT6 NCKAP5L NPHP4 KIF22 GMEB2 TRIM65 EDC3 TLX1 ZNF530 AJM1 RP3-337H4.6 TBC1D10B DDX54 ADGRL1 GAPDHP2
WDR88 INTS1 RBM10 CARS2 SF3B3 PRDM13 RP11-125H8.1 FZD9 VARS1 FAAP100 JMJD4 RP11-2C24.9 E4F1 SAMD1 ZNF446 TWNK STK11 PRRT4 TXLNA BRAT1 LSM11 KRT18P5 HAUS5 GRWD1 TRAF3
MEGF8 UCK2 FAM53B GTSE1 AC003006.7 SIX4 MAZ TIMM29 CTD-2375G15.1 NDOR1 ANKRD11 IRAK1 MIER2 RGS9BP H2AX ZNF473 CTD-2571E19.3 SNAPC4 BTBD6 GTF3C4 PKNOX2 GPATCH1 RRP12 SEC16A SARS2
RANGAP1 SDK2 LLGL1 SYMPK TUBB8P4 PPAN RP11-627K11.1 GGN HMX1 ZNF598 DDX39A SP9 GNB1L ZNF787 ASXL1 PDCD11 NFRKB PRPF8 KMT2D TYK2 LRFN3 RPL4P5 RP11-2C24.5 USP22 CAPN10
